GO term: type II interferon-mediated signaling pathway
Species: Xenopus tropicalis
Database: Gene Ontology annotations
Description: The series of molecular signals initiated by interferon-gamma binding to its receptor on the surface of a target cell, and ending with the regulation of a downstream cellular process, e.g. transcription. Interferon gamma is the only member of the type II interferon found so far.
Identifier: GO:0060333
Synonyms: gamma-interferon-mediated signaling pathway; immune interferon signaling pathway; interferon-gamma-mediated signaling pathway; interferon-gamma-mediated signalling pathway; type II IFN-mediated signaling pathway
Parent terms: is a interferon-mediated signaling pathway; part of cellular response to type II interferon
Aspect: biological process
Evidence codes: IEA electronic annotation

Genes annotated directly (2):
- stat1 (signal transducer and activator of transcription 1): acts upstream of or within, IEA
- stat4 (signal transducer and activator of transcription 4): acts upstream of or within, IEA
